NFIC SKNSH HG19
Homo sapiens, ChEA3, ENCODE ChIP-seq library

Content: genes bound by the factor in one ENCODE ChIP-seq experiment

Putative targets (591):
SEMA3C DUSP4 SVEP1 ECI1 TSPAN3 TIPARP-AS1 CCN2 MOV10 TPGS1 NRP1 GPR137C PER1 CCDC63 EMILIN1 FOSL2 ZC3H12C RAB8A TBL1XR1 XYLT1 RPS14 TRMT10A PIWIL2 HRCT1 STRN3 HMGA2
PPP3CA CS CRELD1 CCN5 JUN IQCN SORCS2 SLC22A4 ZNF530 PLEKHA3 ASAP1 SMG9 IL11RA RDH13 BNC2 KMT2E ZNF223 SAAL1 BTBD19 CTHRC1 USP31 VAPA CNTLN STYXL2 FKBP7
LINC00273 LRRC28 PYROXD2 DAP DYNLT1 VEGFC VPS36 AMH BTBD1 SELENBP1 ZNF718 SERTAD2 PRKAA1 IGFBP6 TGIF2 ST3GAL5 ABHD8 PCAT19 APLN TGFBR2 MIR4289 HSPB1 TSC22D4 DIRC1 LINC00460
SERTAD4 OSMR PHYHD1 NDUFB3 NOP53 SLC29A1 MID1IP1 SNORA37 NBR1 ZNF746 ANTXR2 APP CLDN12 MIR661 VIM TCP11L1 MIR1915 ICAM1 COL19A1 MMP16 KRT19 AVPI1 CITED2 ATP2B4 MYL12A
WBP4 ANKRD1 MCAM NUP153 FUCA2 GPR39 IFNGR2 GHRHR LINC00486 IDH3A SCD5 TANK CPA4 CALD1 MEIS2 TBL1X CTNNA1 GCHFR PFN1 NNMT HNRNPH3 IKBKG ERAP1 CDC73 PPM1K
CAND1 SFTPC RPL10A SERPINE1 TTYH3 FSCN1 CDRT4 FGF11 ITIH4 SAMD4A TRIP6 ICMT SERPINA3 MICAL2 KLF6 RARA NR2C2 DUSP1 LGALS1 ZNF331 MPP4 HIVEP2 VIRMA RHOQ LINC00184
MIR320C2 EMP1 ASB6 OXA1L SNORD1A MFAP4 FAM120A RB1 MIR3117 GTPBP2 DNM3OS TEAD2 TM4SF4 PCOLCE2 ARSJ ALDH3B1 PLD6 SLC25A28 CREBL2 GPR35 SCARNA17 ACCS PHKG1 MIR2116 TFAP4
MIR3925 S100A2 MUS81 PDCD1LG2 MIR4774 CLU OST4 GFAP FAP MAPK12 ASIC3 TSLP TMT1A ACAA2 CALHM3 ACOT11 MLX GNB1L SLC2A4RG MIR4657 MIR554 PPM1D DAW1 OSGIN1 MPV17
MACF1 ARHGAP22 MIR155 VASN TRIM6-TRIM34 ENC1 ETV4 USP22 MIR663A EEIG1 SLC39A10 LAMC1 MTARC1 KLF10 CCDC159 TEF ITGA2 TNS3 ENOX2 MIR99B DKKL1 RPSAP52 FRMD5 RDH5 IGFBP5
ZYX FOXRED2 CRABP2 DDR2 BCOR SVIP GJA1 ACAT1 EDN2 USP5 PKM SLC26A11 BAZ2A ATXN1 RIPOR3 ZCCHC24 TNFSF18 STARD9 CHI3L2 MALT1 JKAMP TSPAN4 AMOTL2 ZMYM3 MMP2
MTF2 ABCA3 DYNC1H1 ARL6IP5 H4C9 SPRED1 EPHX2 MAD2L2 THOC6 TRAF4 RNF168 NEK6 SH2D7 MIR759 PLPP4 ITGA3 MACROD2-AS1 LTBP3 CXCL8 HYCC2 MIR24-2 MIR620 SMYD2 MPP2 CBX2
ANGPTL4 IL4 SERPINB6 ATAD2 STING1 TAGLN2 DHRS13 SLC37A3 HERC5 PTPRG SYNPO TRIM25 MIR578 MARCHF4 PGF CCNC ART4 MIR4462 SEMA6A ABCA17P SLC2A2 MIR4439 NRG2 ZSWIM4 LAMB3
FER1L6-AS1 HHAT LNPEP DNMBP-AS1 MIR30A SH2D5 DDB2 ROBO4 EEF2K DICER1 PLEKHG4 PIPOX PNRC1 SCN8A POLR2M TIRAP GPX4 ZNF595 SECTM1 BFSP1 HRH1 H2AC11 TNRC18 TGFB1I1 PCDHGC3
BDKRB1 BEX1 GUCA2A BOK-AS1 IRF9 N4BP2L2 GDPD4 SPRY4 RHOJ TUSC1 COL9A3 RNF144B EPAS1 ST3GAL1 TMEM205 LINGO3 IL6 PPP6R1 LINC00028 SNRNP70 UPP1 RELA MIR199A2 DUSP2 BMF
ZFP36L1 SCN9A SQOR PRR7 EPS8 CCN1 STT3A ZBTB26 NWD1 MT2A ZNF449 CREB3L1 SH3D19 BHLHE40 MRPL34 ITPKC ZBTB7B MIR583 GARIN2 ADAMTSL1 RIGI CSRP3 STRA6 MLXIP MIRLET7E
RNF19A HIF3A EIF2AK4 DIS3L N4BP2 BCAR3 NFIL3 NIPAL3 MYH9 DIPK1B STK11IP PHLDA1 CIB2 CFL1 COPS6 FANCL LCMT1 MIR22HG H2BC11 ENO3 IL7R DCLK2 MIR4711 KBTBD2 WDR81
GGT1 ZBED5 ZNF502 DMPK HBP1 PADI3 MELTF PLAT FLNC CDC42EP2 OGA SH3RF1 MIR3654 NEK7 TMEM239 RAB11FIP3 CDKN1A LDHA FABP3 MIR3648-1 TPBG GMDS OLFML3 ARFIP1 TWF2
MIR4803 RHOBTB2 ZNF200 SEH1L PLXNB2 DNAAF19 CAV2 ZNF484 CAVIN1 LPIN2 BTG2 GADD45G UBTF MIR4470 CASP7 CAV1 MIR22 IVL S100A10 TRIM6 NEAT1 COL1A1 ZNF230 SKIL GULP1
ATF7 TTC39C SNORD103C HCFC1R1 SLC7A2 FAM117B CDON EXTL2 APOL6 MYO1B CDCA3 CPN2 GEM MIR23A GADD45A MTTP MIR3973 ZNF76 FLOT2 IRF2BPL UBR2 SELPLG EFTUD2 MAP2K3 KRT80
FGF18 ADAMTS12 AQP5 KLF9 MIR548AD LRRC2 PRKCD MIR663B NKAPP1 ACLY ZDHHC18 MICALL2 SULT1E1 MIR3936 GCAT PBLD SGSH KLHDC8B TIPARP WEE1 TXNDC16 TRIL MIR3193 WDFY1 GPCPD1
AHNAK TMEM170A SGMS1 MAD2L1BP LAT2 AP4S1 CIITA CSF1 GAPDH TNS2 EEF1AKMT2 RASGRP3 DDAH1 ABCA12 ANKRD50 LRP11 GCLM FNTA MXRA8 MIR3978 MIR27A TRA2B LMNA LOXL1 FAM120AOS
SYT12 MGP ADAMTS14 ADAMTS6 KMT2E-AS1 SLC30A7 MYL6B LINC00161 SNORD1B EFCAB14 MIR3148 TRIM47 ATP8B3 BCL9 HOMER2 MBD2 UBE2B STX1A PIEZO1 STAG1 COTL1 TIGD4 PRKCI MIR4515 ABCA15P
CLN8 MDM2 PAPPA COQ8B AGPAT4-IT1 WDR74 ZNF697 TIGD5 SV2A TNC TMEM233 NDST3 WNT5A PXDN EEF1D ARPC1B IRF6 DICER1-AS1 KCNK2 DNAJB4 OGG1 SOAT1 POLR2L TMEM18 SLC19A3
NFKBIA CCL2 CLCF1 ZNF850 ZNF155 SLC25A45 IFI44L ADAMTS1 TNFRSF12A FAM184A LZTS2 ASPH FBXO7 KANK2 SLC35C1 FERMT3
